Relations of Homo sapiens UTS2 in curated interaction databases, through Pathway Commons

UTS2 interacts with ADGRB2 (HPRD) [PMID 12508107]; ANLN (BioGRID) [PMID 31586073]; ANTXR1 (BioGRID) [PMID 34285210]; AURKB (BioGRID) [PMID 31586073]; CFTR (IntAct) [PMID 36012204]; CIT (BioGRID) [PMID 31586073]; COPS3 (HPRD) [PMID 12508107]; EP300 (BioGRID) [PMID 33742100]; ESR1 (IntAct/BioGRID) [PMID 31527615]; HSPA5 (BioGRID) [PMID 36042349]; KIF23 (BioGRID) [PMID 31586073]; LRP2 (HPRD) [PMID 12508107]; OTUB1 (IntAct/BioGRID) [PMID 26752685]; PICK1 (HPRD) [PMID 12508107]; RBM4 (HPRD) [PMID 12508107]; SNW1 (HPRD) [PMID 12508107]; TIPARP (BioGRID) [PMID 35439318]; TSC22D4 (HPRD) [PMID 12508107]; UTS2R (HPRD) [PMID 10581185]; ZC3H18 (BioGRID) [PMID 29298432].